# enzyme inhibitor activity

Organism: Sus scrofa
Source: Gene Ontology annotations
Aspect: molecular function
Further genes annotated only to more specific terms: 350
Evidence codes: IBA biological aspect of ancestor; IEA electronic annotation; ISS sequence or structural similarity

A molecular function regulator that reduces a catalytic activity.

Genes annotated directly (5):
- PPP1R16B (protein phosphatase 1 regulatory subunit 16B): enables, IBA
- PPP1R12A (protein phosphatase 1 regulatory subunit 12A): enables, IBA; IEA
- PPP1R12C (protein phosphatase 1 regulatory subunit 12C): enables, IBA
- TXNIP (thioredoxin interacting protein): enables, IBA; IEA
- SCG5 (secretogranin V): enables, IEA; ISS

Genes annotated directly: enables, IEA (18):
ANGPTL4 RD3 CRIM1 PARP9 NOTCH1 SERPINE1 TMX1 DTX3L ANGPTL3 APBA3 GMPPA INHCA FLCN SPRY2 SNCA WDTC1 CCAR2 ETFRF1

Identifier: GO:0004857
Parent terms: is a enzyme regulator activity; is a molecular function inhibitor activity
Child terms with annotated genes: GTPase inhibitor activity (4); ornithine decarboxylase inhibitor activity (3); telomerase inhibitor activity (7); cyclase inhibitor activity (2); kinase inhibitor activity (69); phosphatase inhibitor activity (42); peptidase inhibitor activity (197); peroxidase inhibitor activity (2); nitric-oxide synthase inhibitor activity (2); histone deacetylase inhibitor activity (1); lipase inhibitor activity (6); ubiquitin-protein transferase inhibitor activity (9); nuclease inhibitor activity (6); RNA polymerase inhibitor activity (7)
